Gene group: SURF complex
Species: Homo sapiens
Database: HGNC gene groups
Description: References: PMID:30992545.
Identifier: HGNC group 1963
Child terms with annotated genes: SMG1 complex (3)

Members (5):
GSPT1, GSPT2, ETF1, UPF1, DHX34

Further genes annotated to more specific terms (3):
SMG8, SMG9, SMG1
